microRNA set: embryonic heart tube morphogenesis (GO:0003143)
Species: Rattus norvegicus
Database: miEAA, GO Annotations indirect mature

microRNAs (7):
- rno-miR-30c-5p
- rno-miR-30b-5p
- rno-miR-382-5p
- rno-miR-290
- rno-miR-130a-3p
- rno-miR-30e-5p
- rno-miR-30a-5p
